renal albumin absorption
Macaca mulatta, Gene Ontology annotations

A renal system process in which albumin is taken up from the collecting ducts, glomerulus and proximal and distal loops of the nephron.

Identifier: GO:0097018
Parent terms: is a renal protein absorption
Aspect: biological process
Evidence codes: IEA electronic annotation

Genes annotated directly (1):
- EDNRA (endothelin receptor type A): involved in, IEA
